# ferric nitrilotriacetate

Organism: Homo sapiens
Source: Harmonizome dataset CTD Gene-Chemical Interactions
Set type: chemical
Association: gene-chemical associations by manual literature curation
Measurement: association by literature curation

Genes (38):
ABCB1 CANX CASP3 CASP8 CASP9 CAT CCND1 CD44 COL1A1 CYGB CYP2E1 FOSL1 G6PD GSR GSTA4 HAVCR1 HIF1A IL6 JUN KRT18 KRT8 MT3 MYC NFE2L2 NOS2
NQO1 ODC1 PCNA PPIA PTGS2 PTPRZ1 RELA SOD1 TGFA TNF TP53 TXN TXNIP

Link: http://ctdbase.org/detail.go?type=chem&acc=C020326
